Organism: Danio rerio
Source: miRecords validated targets

Validated targets (2):
- lfng (LFNG O-fucosylpeptide 3-beta-N-acetylglucosaminyltransferase): PMID 18184563
- zeb1b (zinc finger E-box binding homeobox 1b): PMID 18184563

microRNA: dre-miR-200a
